# monoatomic ion transport

Organism: Xenopus tropicalis
Source: Gene Ontology annotations
Aspect: biological process
Further genes annotated only to more specific terms: 407
Evidence codes: IEA electronic annotation

The directed movement of a monoatomic ion into, out of or within a cell, or between cells, by means of some agent such as a transporter or pore. Monatomic ions (also called simple ions) are ions consisting of exactly one atom.

Genes annotated directly: acts upstream of or within, IEA (203):
chrna5, trpv4, tpcn1, gabrr3, slc12a3l, XB5799637, kcnc1, grin3b, cat1, tmem266, scn3a, slc12a5, scn4a, gabrg2, hcn2, cacna1e, grin2a, LOC100492908, chrna10, sfxn1, cngb1, kcnh7, htr3a.2, grin2b, p2rx6,
chrne, kcna1, chrnb2, tpte2, kcnq5, gabrr1, slc4a5, cacna1f, gria3, gria1, kcns3, grin1, kcne4, cnga4, chrna7, slc12a6, nalcn, htr3alb, cacna1a, cacna1s, sfxn2, chrna4, slc12a2, kcnh1, chrna3l,
cacna1h, trpm3, kcna7, LOC100496398, fxyd2, sfxn3, trpv4l.2, LOC100492237, trpm8, chrnb4, glra3, kcnma1, LOC100495031, grin2c, chrna1, grik4, kcng3, p2rx2, kcnh6, kcng1, grik5l, kcnq3, p2rx7, kcng4, gabrb3,
p2rx4, itpr3, cat2, glra2, trpm2, kcnv1, gabra5, kcnc4, LOC100494007, kcng2, kcnh8, glrb, cacna1g, gria2, trpv4l.3, gabrb2, trpv3, scn5a, slc12a4, kcnd3, LOC116410948, chrna9, cnga3, fxyd1, kcnc2,
hcn4, kcnq4, kcnh3, grid1, gabra2, cacna1i, cftr, trpv4l.4, kcnd2, slc4a9, grin3a, gabrb1, tpcn2, kcna10, kcna5, trpc2, itpr2, p2rx1, chrnb1, gabra3, LOC116412277, kcnf1, hvcn1, gabrd, slc12a8,
gabra1, sfxn4, kcne3, htr3a, cacna1c, kcnh2, kcnd1, LOC100486148, cngb3, cacna1b, kcns1, p2rx7.2, htr3b, trpc5, ryr1, chrna1.2, chrna2, kcnh4, kcne2, trpv4l, kcna2, scn1a, kcnq1, sfxn5, grik3,
trpm8b, chrnd, grik1, kcna4, kcnb1, grik5, LOC100497714, scn8a, hcn1, gabrr4, glra1, kcna3, LOC100494817, LOC101735178, trpv2, gabra6, trpv5, cnga2, grin2d, grid2, trpv1, kcne1, cnga1, scn2a, kcna6,
slc12a1, trpa1, trpm2l, LOC101731452, slc12a9, kcnq2, chrna6, gria4, kcnh5, htr3ala, chrng, LOC101734375, trpv6, gabrg3, LOC105947301, grik2, gabrp, kcnb2, trpm1, chrnb3, slc12a3, ryr3, kcnv2, LOC100487782, LOC100498108,
kcns2, p2rx5, itpr1

Identifier: GO:0006811
Parent terms: is a transport
Child terms with annotated genes: monoatomic cation transport (485); monoatomic anion transport (91); monoatomic ion transmembrane transport (458)
